MPO Gene-Phenotype Associations
Organism: Mus musculus (genes given as human orthologs)
Source: Harmonizome
observed phenotypes of transgenic mice collected from mouse phenotyping studies

## coronary-cameral fistula
an abnormal communication between the terminus of a coronary artery, bypassing the myocardial capillary bed and entering a chamber of the heart (coronary-cameral fistula) (Mammalian Phenotype Ontology, MP_0011657)
Genes: SMARCA4

## decreased circulating ceruloplasmin level
decreased amount in the blood of any of ceruloplasmin, a ferroxidase enzyme (Mammalian Phenotype Ontology, MP_0012661)
Genes: ATP7A, CP

## anterior cortical cataracts
a lens opacity, frequently punctate, affecting the anterior pole of the lens cortex in which spokes or wedges progressively extend from the outside of the lens towards the center (Mammalian Phenotype Ontology, MP_0010256)
Genes: BMP4

## paravertebral ganglia hyperplasia
overdevelopment or increased size, usually due to increased cell number, of the groups of postsynaptic neurons located at intervals along the sympathetic trunk, including the superior cervical, middle cervical and stellate (cervicothoracic) ganglia as well as the thoracic, lumbar and sacral ganglia (Mammalian Phenotype Ontology, MP_0001009)
Genes: NF1

## absent inner ear
absence of all components of the labyrinth, including the semicircular canals, vestibule and cochlea (Mammalian Phenotype Ontology, MP_0006285)
Genes: CHRD, EYA1, FOXI3, SIX1, TBX1

## abnormal renal phosphate reabsorbtion
any anomaly in the process by which phosphate (salt or ester of phosphoric acid) is transported out of the renal tubules back into the bloodstream (Mammalian Phenotype Ontology, MP_0010110)
Genes: FGF23, KCNK1, PHEX

## increased fibroblast cell migration
greater frequency of or more rapid fibroblast cell migration that is accomplished by extension and retraction of a fibroblast pseudopodium (Mammalian Phenotype Ontology, MP_0011709)
Genes: DLC1, ZYX

## decreased compact bone mass
less than normal total amount of compact bone tissue contained in the skeleton (Mammalian Phenotype Ontology, MP_0010962)
Genes: CD40, CD40LG, IL10, LRP5, MGP, PKD1

## increased plasmacytoid dendritic cell number
greater number of phagocytic dendritic cells that are morphologically similar to plasma cells, but do not express B lineage markers, and produce large amounts of alpha/beta interferons (IFN-/) in response to viral and bacterial stimuli (Mammalian Phenotype Ontology, MP_0008524)
Genes: BCL3, NFKB2, PTPRC

## abnormal anterior definitive endoderm morphology
any structural anomaly of the mesendoderm which first migrates from the node and evolves into the foregut, from which pancreas, liver and lungs will eventually emerge (Mammalian Phenotype Ontology, MP_0008926)
Genes: CNBP, DYNC2LI1, HHEX, CRIPTO

## herniated seminal vesicle
protrusion of the seminal vesicles through the pelvic outlet (Mammalian Phenotype Ontology, MP_0003435)
Genes: PLAU

## insensitivity to growth hormone
no growth response to exogenous growth hormone (Mammalian Phenotype Ontology, MP_0003429)
Genes: HDAC2, IGF1

## occipital bone foramen
presence of a hole in the bone at the lower, posterior part of the skull (Mammalian Phenotype Ontology, MP_0004442)
Genes: SHH

## abnormal fetal liver hematopoietic progenitor cell morphology
any structural anomaly of a hematopoietic stem cell that resides in the fetal liver (Mammalian Phenotype Ontology, MP_0011246)
Genes: BRD1, MECOM, SCMH1

## abnormal circulating lactate dehydrogenase level
abnormal blood level of the tetrameric enzyme that, along with the coenzyme NAD+, catalyzes the interconversion of lactate and pyruvate; measurements of circulating levels are used clinically as a diagnostic indicator of tissue breakdown, some forms of cancer or particular infection types (Mammalian Phenotype Ontology, MP_0011970)
Genes: GPRC5C, PRF1, RAB27A, SLC5A10, STX11

## increased interleukin-3 secretion
increase in the production or release of a multilineage cell growth factor secreted by lymphocytes, epithelial cells and astrocytes which stimulates clonal proliferation and differentiation of various types of blood and tissue cells (Mammalian Phenotype Ontology, MP_0008696)
Genes: B2M

## aorta pulmonary collateral arteries
small ectopic arteries or arterial branches that connect the aorta, aortic branches and/or subclavian artery regions directly to the lung parenchyma, usually seen in conjunction with pulmonary atresia, ventricular septal defect (VSD) and/or closed ductus arteriosus (Mammalian Phenotype Ontology, MP_0010635)
Genes: DYNC2H1, FUZ, VEGFA

## absent upper incisors
absence of the upper pair of long teeth that are the most anterior and prominent in the jaw (Mammalian Phenotype Ontology, MP_0004790)
Genes: BMP7, CDON, DISP1, MSX1, PC

## abnormal synaptic acetylcholine release
aberrant release into synapses of the excitatory neurotransmitter found at neuromuscular junctions, autonomic ganglia, parasympathetic effector junctions, a subset of sympathetic effector junctions, and at many sites in the central nervous system (Mammalian Phenotype Ontology, MP_0004836)
Genes: CACNA1A, CHAT, COL13A1, SLC17A8, SLC18A3, SLC5A7

## absent zygomatic arch
absence of the bony arch that extends along the side or front of the skull beneath the eye socket and is formed by the temporal process of the zygomatic bone and the zygomatic process of the temporal bone (Mammalian Phenotype Ontology, MP_0004900)
Genes: RUNX2

## absent vestibular hair bundle shaft connectors
absence of the inter-stereocilial links that connect the shafts of neighboring stereocilia in vestibular hair bundles (Mammalian Phenotype Ontology, MP_0004585)
Genes: PTPRQ

## decreased brown fat lipid droplet number
reduction in the number of the multiple small droplets of triglycerides found in brown adipocytes (Mammalian Phenotype Ontology, MP_0009137)
Genes: ARID5B, MC2R, PLIN1, PPARG

## abnormal red nucleus morphology
any anomaly of the pale pink structure located in the tegmentum of the midbrain next to the substantia nigra and involved in motor coordination (Mammalian Phenotype Ontology, MP_0012267)
Genes: POU4F1

## abnormal meiotic spindle assembly checkpoint
an anomaly in the process that normally prevents inaccurate segregation of chromosomes by inhibiting cell-cycle progression in response to a signal generated by meiotic spindle damage or by chromosomes that have not attached to microtubules (Mammalian Phenotype Ontology, MP_0009769)
Genes: HSF1

## increased ovary weight
greater average weight of the female reproductive gland containing the germ cells (Mammalian Phenotype Ontology, MP_0004855)
Genes: AMH, DDX20, INHA

## increased aorta wall thickness
increased depth of the part of the aorta that encloses the luminal space (Mammalian Phenotype Ontology, MP_0010996)
Genes: EFEMP2, ELN, FBN1, MUS81, TGFBR1, TGFBR2

## abnormal cystic duct morphology
any structural anomaly of the tubular structure that conducts gall bladder contents from the gall bladder to the common bile duct (Mammalian Phenotype Ontology, MP_0009493)
Genes: HES1, THBS1

## abnormal claudius cell morphology
any structural anomaly in the columnar cells located on the floor of the ductus cochlearis external to the spiral organ (also known as the organ of Corti) (Mammalian Phenotype Ontology, MP_0004430)
Genes: FBXO2, SLC26A5, SLC4A7, SPRY2

## abnormal hippocampus stratum radiatum morphology
Genes: BRD7, CLSTN3, GIT2

## abnormal posterior primitive streak morphology
any structural anomaly of the posterior region of the vertebrate primitive streak which gives rise to the extraembryonic mesoderm (Mammalian Phenotype Ontology, MP_0012740)
Genes: BMP4, FGFR1, FOXF1, YAP1

